Disease: pigment dispersion syndrome
Species: Homo sapiens
Database: Rat Genome Database disease ontology annotations
Description: An eye disease characterized by slit-like depigmented areas of the iris with up to 50% of patients going on to develop glaucoma.
Identifier: DOID:0060680
Synonyms: glaucoma-related pigment dispersion syndrome; GPDS1; PDS; pigment-dispersion type glaucoma
Parent terms: is a open-angle glaucoma; is a syndrome
Evidence codes: ISS sequence or structural similarity

Genes annotated directly (2):
- GPNMB (glycoprotein nmb): ISS from MouseDO
- COL18A1 (collagen type XVIII alpha 1 chain): ISS from MouseDO
